retinoic acid 4-hydroxylase activity
Rattus norvegicus, Gene Ontology annotations

Catalysis of the conversion of retinoic acid to 4-hydroxy-retinoic acid.

Identifier: GO:0008401
Parent terms: is a monooxygenase activity; is a oxidoreductase activity, acting on paired donors, with incorporation or reduction of molecular oxygen
Aspect: molecular function
Evidence codes: IEA electronic annotation; IMP mutant phenotype; ISO sequence orthology

Genes annotated directly (7):
- Cyp26a1 (cytochrome P450, family 26, subfamily a, polypeptide 1): enables, IEA; ISO
- Cyp26b1 (cytochrome P450, family 26, subfamily b, polypeptide 1): enables, IMP PMID:14592467; IEA; ISO
- Cyp26c1 (cytochrome P450, family 26, subfamily C, polypeptide 1): enables, IEA; ISO
- Cyp2c11 (cytochrome P450, subfamily 2, polypeptide 11): enables, ISO
- Cyp2w1 (cytochrome P450, family 2, subfamily w, polypeptide 1): enables, IEA; ISO
- Cyp3a2 (cytochrome P450, family 3, subfamily a, polypeptide 2): enables, ISO
- Cyp3a9 (cytochrome P450, family 3, subfamily a, polypeptide 9): enables, ISO
